disease of cellular proliferation
Homo sapiens, DISEASES (Jensen lab), experiments channel; confidence from 1 to 5

A disease that is characterized by abnormally rapid cell division.

Identifier: DOID:14566
Synonyms: cell process disease; malignancies; malignancy; neoplasia; neoplasias; neoplasm
Parent terms: is a disease
Child terms with annotated genes: benign neoplasm (805); cancer (3178); Neoplasms by Histologic Type (3390); Neoplasms by Site (3438); Paraneoplastic Syndromes (15); Cysts (64)
Further genes annotated only to more specific terms: 3502

Genes annotated directly: confidence 2, TIGA (8):
- ATXN2 (ataxin 2)
- C4orf17 (chromosome 4 open reading frame 17)
- CUX2 (cut like homeobox 2)
- INSL6 (insulin like 6)
- JAK2 (Janus kinase 2)
- MKLN1 (muskelin 1)
- PHETA1 (PH domain containing endocytic trafficking adaptor 1)
- SH2B3 (SH2B adaptor protein 3)

Genes annotated directly: confidence 1, TIGA (23):
CEL, NUDT3, MRPS18C, HELQ, TMEM116, GPAT3, HMGA1, TRIM59, MECOM, HPSE, FOXO1, SCHIP1, KPNA4, MRPS31, RALGDS, SLC25A15, SMIM29, TSC1, ERP29, IL12A, GFI1B, ABRAXAS1, GTF3C5
